GO term: inward rectifier potassium channel complex
Species: Macaca mulatta
Database: Gene Ontology annotations
Description: A protein complex which is capable of inward rectifier potassium channel activity.
Identifier: GO:1902937
Parent terms: is a voltage-gated potassium channel complex
Aspect: cellular component
Evidence codes: IEA electronic annotation

Genes annotated directly: part of, IEA (5):
- KCNH2 (potassium voltage-gated channel subfamily H member 2)
- KCNJ3 (potassium inwardly rectifying channel subfamily J member 3)
- KCNJ5 (potassium inwardly rectifying channel subfamily J member 5)
- KCNJ9 (potassium inwardly rectifying channel subfamily J member 9)
- KCNK1 (potassium two pore domain channel subfamily K member 1)
